Organism: Mus musculus
Source: Gene Ontology annotations
Aspect: biological process
Evidence codes: IBA biological aspect of ancestor; IDA direct assay; IEA electronic annotation; ISO sequence orthology; ISS sequence or structural similarity

Genes annotated directly (8):
- Cdk7 (cyclin dependent kinase 7): acts upstream of or within, ISO
- Cul3 (cullin 3): acts upstream of or within, ISO
- Ints1 (integrator complex subunit 1): involved in, ISS; IBA; ISO
- Ints11 (integrator complex subunit 11): involved in, IDA PMID:36309014; IEA; ISO
- Ints2 (integrator complex subunit 2): involved in, ISS; IBA; ISO
- Ints4 (integrator complex subunit 4): involved in, ISS; IBA; IEA; ISO
- Ints7 (integrator complex subunit 7): involved in, ISS; IBA; ISO
- Ppp2r1a (protein phosphatase 2, regulatory subunit A, alpha): involved in, ISO

Genes annotated directly: involved in, ISS; IEA; ISO (13):
Armc5 Ints10 Ints12 Ints13 Ints14 Ints15 Ints3 Ints5 Ints6 Ints8 Ints9 Ppp2ca Rbx1

GO term: RNA polymerase II transcription initiation surveillance
A process that promotes premature RNA polymerase II transcription termination of transcripts that are unfavorably configured for transcriptional elongation by releasing RNA polymerase II from bound DNA or promoting RNA polymerase II degradation.
Identifier: GO:0160240
Parent terms: is a nuclear RNA surveillance; part of transcription initiation at RNA polymerase II promoter
